Organism: Homo sapiens
Source: miEAA, HMDD precursor

microRNAs (2):
hsa-mir-708, hsa-mir-145

microRNA set: Osteoporosis, Postmenopausal
